# MAP3K12 (mitogen-activated protein kinase kinase kinase 12)

Organism: Homo sapiens
Source: KEA3, GTEx.coexp library
Content: genes co-expressed with the kinase across GTEx samples

Co-expressed genes (300):
ABCG4, ACAP3, ACTL6B, ADAM11, ADAM22, ADD2, ADGRL1, AJM1, AKAIN1, ALS2, AMER3, ANKRD13B, ANKS6, AP2A2, AP3B2, APBB1, ARHGEF33, ARVCF, ASIC3, ATP2B2, ATP8A2, B4GALNT1, BARHL1, BARHL2, BICD1,
BRICD5, BSN, C14orf132, C20orf203, C20orf204, C2CD5, CA10, CACNA1A, CACNA1B, CACNG2, CADM3, CADPS2, CALN1, CAMK4, CAMKK2, CAPRIN2, CARMIL3, CBLN1, CBLN3, CCDC175, CCDC177, CCNP, CDH18, CDH22, CELSR3,
CERS5, CHN2, CKMT1B, CLK4, CLSTN1, CLSTN3, CLVS2, CNPY1, CNTNAP1, CPLX2, CPNE9, CROCCP3, CRTAM, CRTC1, DAB2IP, DENND6B, DGCR5, DIRAS2, DISP2, DNM1, DTX3, ELAVL3, EN2, ENO2, ETV1,
FAM131B, FAM131C, FAT2, FBXO44, FGF17, FGF3, FGF9, FSTL5, GABRA6, GABRD, GACAT2, GALNT9, GLCE, GNB5, GNG13, GPR137C, GPR148, GPR158, GPR162, GPR173, GPRASP1, GRIA4, GRIK2, GRIN2C, GRIPAP1,
GRM1, GRM4, HECTD4, HPCAL1, HTR5A, ICA1L, IGDCC3, IGLON5, IGSF21, IQSEC3, KCNA1, KCNAB3, KCNC1, KCND2, KCNJ3, KCNK9, KCNT1, KCTD2, KIAA0087, KIAA0513, KIAA1614, KLC2, KLHL3, KRTAP5-AS1, L1CAM,
L3MBTL1, LAS1L, LCN8, LINC00304, LINC01567, LINC01772, LINC02010, LINC02054, LINC02693, LRRC74BNL, LUC7L3, LZTS3, MAB21L1, MADD, MAGEE2, MAPK8IP3, MAST1, MATCAP1, MCF2L, MDGA1, MEGF11, MICAL2, MICAL3, MIR124-1HG, MMP24,
MORN1, MTCL1, MTCL2, MXD4, MYT1, NDRG3, NDUFA6-DT, NEUROD1, NEUROD2, NISCH, NLGN2, NMNAT2, NPFFR1, NPTX1, NREP, NRXN2, NRXN3, OPCML, OR1F1, OTX2, PAK5, PAX6, PCBP3, PCBP4, PCDHA11,
PCDHA2, PCDHA5, PCDHA6, PCDHA8, PCDHGC4, PCLO, PCNX2, PDZD7, PHEX-AS1, PKD1, PLEKHD1, PLK5, POU6F1, PPFIA4, PPIP5K1, PPM1H, PPP2R5B, PRCD, PRKCZ-AS1, PRR35, PRR36, PRRT2, PSD3, PTPRR, PURG,
PVALEF, RAB37, RASGEF1C, RASGRF1, RBFOX2, RBFOX3, RELN, RGS11, RHBDL1, RIMS1, RIT2, RNF112, RNF215, RTL5, RTN4R, RUFY2, RUNX1T1, RUSC1, SALL2, SAMD14, SCN2A, SCRT2, SEC31B, SFI1, SFXN3,
SH3GL2, SHF, SHISA8, SKI, SKOR1, SLC12A5, SLC22A31, SLC26A10P, SLC35F4, SLC6A7, SLC8A2, SNAP25, SPIN3, SPTAN1, SPTBN4, SRGAP3, SRRM3, SRRM4, SSPOP, STARD4-AS1, STRC, STX1B, STXBP1, STXBP5L, SYNE1,
SYNGR1, SYT2, SYT4, TFAP2E, TIAM1, TLE2, TLX3, TMC2, TMEM120B, TMEM132E, TMEM145, TMEM151B, TMEM178A, TMEM266, TNFRSF25, TRANK1, TRIM3, TRIM46, TRIM67, TRIM9, TRPM3, TUBB4A, UBAP1L, UNC79, UNC80,
UNCX, VAX2, VSX1, VWC2, WSCD2, XKR7, YPEL4, ZBTB18, ZFYVE28, ZIC1, ZIC2, ZIC3, ZIC4, ZIC5, ZNF157, ZNF248, ZNF337, ZNF382, ZNF493, ZNF521, ZNF528, ZNF549, ZNF702P, ZNF781, ZP2
